# cellular response to L-dopa

Organism: Rattus norvegicus
Source: Gene Ontology annotations
Aspect: biological process
Evidence codes: IEP expression pattern

Any process that results in a change in state or activity of a cell (in terms of movement, secretion, enzyme production, gene expression, etc.) as a result of a L-dopa stimulus.

Genes annotated directly (1):
- Rapgef3 (Rap guanine nucleotide exchange factor 3): involved in, IEP PMID:25044243

Identifier: GO:1904474
Parent terms: is a cellular response to amino acid stimulus; is a cellular response to oxygen-containing compound; is a cellular response to L-phenylalanine derivative; is a response to L-dopa
